Organism: Caenorhabditis elegans
Source: Alliance of Genome Resources disease annotations
Evidence codes: IEA electronic annotation

Associated genes (1):
- let-23 (Receptor tyrosine-protein kinase let-23;receptor protein-tyrosine kinase): implicated via orthology, IEA based on EGFR (Hsa)

Disease: neonatal nephrocutaneous inflammatory syndrome
An autoinflammatory disease characterized by intrauterine growth retardation and premature birth, fragile infection-prone skin, and nephromegaly with tubular dysfunction that has material basis in mutation in homozygous or compound heterozygous mutation in the EGFR gene on chromosome 7p11.
Identifier: DOID:0061191
Synonyms: neonatal inflammatory skin and bowel disease 2; NISBD2; NNCIS
Parent terms: is a autosomal recessive disease; is a autoinflammatory disease; is a myocarditis; is a Neonatal Inflammatory Skin and Bowel Disease
